# GRK4 (G protein-coupled receptor kinase 4)

Organism: Homo sapiens
Source: KEA3, HIPPIE library
Content: binding partners from HIPPIE

Interacting proteins (17):
ADRB3, GNGT1, PICALM, ADRB2, CXCR4, CRISP2, CXCR6, CCR4, BDKRB2, F2R, FSHR, CCR8, HSP90AB1, HSP90AA1, NEDD4, CCR1, IKBKG
